Organism: Homo sapiens
Source: Harmonizome dataset PFOCR Pathway Figure Associations 2023
Set type: pathway

Genes (8):
BAD, GRB2, IGF1, IRS1, MTOR, PTEN, TSC1, TSC2

Gene set: PMC3164150__F2
Insulin-like growth factor 1 receptor (IGF-1R) signaling pathway (Pathway Figure Optical Character Recognition, )
Study: PMC3164150
Link: https://pfocr.wikipathways.org/figures/PMC3164150__F2.html
